GO term: histamine biosynthetic process
Species: Mus musculus
Database: Gene Ontology annotations
Description: The chemical reactions and pathways resulting in the formation of histamine, a physiologically active amine, found in plant and animal tissue and released from mast cells as part of an allergic reaction in humans.
Identifier: GO:0001694
Synonyms: histamine anabolism; histamine biosynthesis; histamine formation; histamine synthesis
Parent terms: is a histamine metabolic process; is a biogenic amine biosynthetic process
Aspect: biological process
Evidence codes: IBA biological aspect of ancestor; IEA electronic annotation; IMP mutant phenotype; ISO sequence orthology

Genes annotated directly (2):
- Prg3 (proteoglycan 3): involved in, IEA; ISO
- Hdc (histidine decarboxylase): acts upstream of or within, IMP PMID:11478947 | involved in, IBA; IEA; ISO
